GO term: mitochondrial gene expression
Species: Rattus norvegicus
Database: Gene Ontology annotations
Description: The process of transcribing and translating the mitochondrial genome (mtDNA) to produce at least a subset of oxidative phosphorylation (OXPHOS) proteins, 2 rRNAs, and mitochondrial tRNAs, which are critical for ATP production. Protein maturation is included when required to form an active form of a product from an inactive precursor form.
Identifier: GO:0140053
Parent terms: is a gene expression
Child terms with annotated genes: mitochondrial RNA processing (27); mitochondrial transcription (11); mitochondrial translation (48)
Aspect: biological process
Evidence codes: ISO sequence orthology

Genes annotated directly (1):
- Cfh (complement factor H): acts upstream of or within, ISO

Further genes annotated to more specific terms (85):
- Mrpl9 (mitochondrial ribosomal protein L9)
- Mtrf1 (mitochondrial translation release factor 1)
- Trmt10c (tRNA methyltransferase 10C, mitochondrial RNase P subunit)
- Lrpprc (leucine-rich pentatricopeptide repeat containing)
- Mrps35 (mitochondrial ribosomal protein S35)
- Gadd45gip1 (GADD45G interacting protein 1)
- Iars2 (isoleucyl-tRNA synthetase 2, mitochondrial)
- Mrpl58 (mitochondrial ribosomal protein L58)
- Mrpl17 (mitochondrial ribosomal protein L17)
- Mrpl2 (mitochondrial ribosomal protein L2)
- Mrpl16 (mitochondrial ribosomal protein L16)
- Tfb2m (transcription factor B2, mitochondrial)
- Mrpl43 (mitochondrial ribosomal protein L43)
- Mrps34 (mitochondrial ribosomal protein S34)
- Cdk5rap1 (CDK5RAP1 mitochondrial tRNA methylthiotransferase)
- Sars2 (seryl-tRNA synthetase 2, mitochondrial)
- Mettl8 (methyltransferase 8, tRNA N3-cytidine)
- Mrps27 (mitochondrial ribosomal protein S27)
- Trmt5 (tRNA methyltransferase 5)
- Mrpl48 (mitochondrial ribosomal protein L48)
- Yars2 (tyrosyl-tRNA synthetase 2)
- Hsd17b10 (hydroxysteroid (17-beta) dehydrogenase 10)
- Gars1 (glycyl-tRNA synthetase 1)
- Tbrg4 (transforming growth factor beta regulator 4)
- Dars2 (aspartyl-tRNA synthetase 2 (mitochondrial))
- Qrsl1 (glutaminyl-tRNA amidotransferase subunit QRSL1)
- Mrpl45 (mitochondrial ribosomal protein L45)
- Mterf2 (mitochondrial transcription termination factor 2)
- Mrps28 (mitochondrial ribosomal protein S28)
- Mterf1 (mitochondrial transcription termination factor 1)
- Gatc (glutamyl-tRNA amidotransferase subunit C)
- Gatb (glutamyl-tRNA amidotransferase subunit B)
- Gfm1 (G elongation factor, mitochondrial 1)
- Angel1 (angel homolog 1)
- Mrpl32 (mitochondrial ribosomal protein L32)
- Tefm (transcription elongation factor, mitochondrial)
- Fastkd2 (FAST kinase domains 2)
- Prorp (protein only RNase P catalytic subunit)
- Rars2 (arginyl-tRNA synthetase 2, mitochondrial)
- Supv3l1 (Suv3 like RNA helicase)
- Dap3 (death associated protein 3)
- Pnpt1 (polyribonucleotide nucleotidyltransferase 1)
- Hars2 (histidyl-tRNA synthetase 2, mitochondrial)
- Fastkd5 (FAST kinase domains 5)
- Aars2 (alanyl-tRNA synthetase 2, mitochondrial)
- Foxo3 (forkhead box O3)
- Ptcd3 (Pentatricopeptide repeat domain 3)
- Trit1 (tRNA isopentenyltransferase 1)
- Mrpl52 (mitochondrial ribosomal protein L52)
- Slc25a33 (solute carrier family 25 member 33)
- Gfm2 (GTP dependent ribosome recycling factor mitochondrial 2)
- Trub2 (TruB pseudouridine synthase family member 2)
- Tsfm (Ts translation elongation factor, mitochondrial)
- Mto1 (mitochondrial tRNA translation optimization 1)
- Mrrf (mitochondrial ribosome recycling factor)
- Rpusd4 (RNA pseudouridine synthase D4)
- Mrpl12 (mitochondrial ribosomal protein L12)
- Chchd1 (coiled-coil-helix-coiled-coil-helix domain containing 1)
- Polrmt (RNA polymerase mitochondrial)
- LOC100911093 (CCA tRNA nucleotidyltransferase 1, mitochondrial-like)
- Elac2 (elaC ribonuclease Z 2)
- Mrps14 (mitochondrial ribosomal protein S14)
- Lars2 (leucyl-tRNA synthetase 2, mitochondrial)
- Mtpap (mitochondrial poly(A) polymerase)
- Fastkd3 (FAST kinase domains 3)
- Trnt1 (tRNA nucleotidyl transferase 1)
- Mrpl44 (mitochondrial ribosomal protein L44)
- Angel2 (angel homolog 2)
- Tufm (Tu translation elongation factor, mitochondrial)
- Tfam (transcription factor A, mitochondrial)
- Tfb1m (transcription factor B1, mitochondrial)
- Mrpl23 (mitochondrial ribosomal protein L23)
- Mrps25 (mitochondrial ribosomal protein S25)
- Trmu (tRNA mitochondrial 2-thiouridylase)
- Mrps18b (mitochondrial ribosomal protein S18B)
- Twnk (twinkle mtDNA helicase)
- Mrps7 (mitochondrial ribosomal protein S7)
- Fastkd1 (FAST kinase domains 1)
- Mtif3 (mitochondrial translational initiation factor 3)
- Mtrf1l (mitochondrial translation release factor 1 like)
- Mtg2 (mitochondrial ribosome-associated GTPase 2)
- Mtrfr (mitochondrial translation release factor in rescue)
- Mtres1 (mitochondrial transcription rescue factor 1)
- Slirp (SRA stem-loop interacting RNA binding protein)
- Gtpbp3 (GTP binding protein 3)
